PMC10363146-41598 2023 38681 MOESM1 ESM.pdf-399-GATA6 GATA6
Homo sapiens, Enrichr library Rummagene transcription factors

Study: PMC10363146
Set type: gene sets mined from supplementary tables of open-access papers
Resource: https://rummagene.com/

Genes (20):
- GNA13 (G protein subunit alpha 13)
- SLC38A8 (solute carrier family 38 member 8)
- KRTAP5-2 (keratin associated protein 5-2)
- SYT16 (synaptotagmin 16)
- P3H1 (prolyl 3-hydroxylase 1)
- OXSM (3-oxoacyl-ACP synthase, mitochondrial)
- KRTAP5-7 (keratin associated protein 5-7)
- ZNF449 (zinc finger protein 449)
- RNF19B (ring finger protein 19B)
- SPTLC3 (serine palmitoyltransferase long chain base subunit 3)
- KRTAP5-10 (keratin associated protein 5-10)
- KLHL12 (kelch like family member 12)
- SSR3 (signal sequence receptor subunit 3)
- ATF3 (activating transcription factor 3)
- HACD1 (3-hydroxyacyl-CoA dehydratase 1)
- LRRC36 (leucine rich repeat containing 36)
- TMEM260 (transmembrane protein 260)
- GYS2 (glycogen synthase 2)
- PGBD5 (piggyBac transposable element derived 5)
- EXD1 (exonuclease 3'-5' domain containing 1)
